Organism: Homo sapiens
Source: DSigDB
Evidence: PubChem bioassay activity

Targets (3):
- HTR2A (5-hydroxytryptamine receptor 2A)
- HTR2B (5-hydroxytryptamine receptor 2B)
- HTR2C (5-hydroxytryptamine receptor 2C)

Compound: Brolamfetamine
